Organism: Mus musculus
Source: Mouse Genome Informatics, Mammalian Phenotype annotations of single-gene genotypes

Genes whose perturbation gives this phenotype (1):
- Ccdc7a (coiled-coil domain containing 7A): Ccdc7a<Tg(Prnp-Sirt1)10Imai>/? PMID:24011076

Phenotype: slow aging
later than normal occurrence of the normal signs of aging
Identifier: MP:0011614
Synonyms: ageing resistance; aging resistance; resistance to ageing; resistance to aging; slow ageing
Parent terms: is a mortality/aging
